GO term: microtubule organizing center
Species: Gallus gallus
Database: Gene Ontology annotations
Description: An intracellular structure that can catalyze gamma-tubulin-dependent microtubule nucleation and that can anchor microtubules by interacting with their minus ends, plus ends or sides.
Identifier: GO:0005815
Synonyms: microtubule organising centre; MTOC
Parent terms: is a cellular anatomical structure; part of microtubule cytoskeleton
Child terms with annotated genes: gamma-tubulin complex (11); centrosome (424); centriole (128); katanin complex (3); interphase microtubule organizing center (3); ciliary basal body (154)
Aspect: cellular component
Further genes annotated only to more specific terms: 464
Evidence codes: IBA biological aspect of ancestor; IEA electronic annotation; ISA sequence alignment; ISS sequence or structural similarity

Genes annotated directly (3):
- ALDOB (aldolase, fructose-bisphosphate B): located in, IEA; ISA PMID:2985560
- CCDC61 (coiled-coil domain containing 61): located in, ISS
- SPECC1L (sperm antigen with calponin homology and coiled-coil domains 1 like): is active in, IBA | located in, IEA

Genes annotated directly: located in, IEA (34):
CEP164, TUBGCP3, CDK5RAP2, FOPNL, ACTR1A, CENPJ, IFT81, MAP1S, GLG1, PAX2, KRT18, ARFGEF2, TEKT2, TCTEX1D4, CCP110, CDC14A, TUBGCP5, TUBGCP6, PRKCZ, CETN2, FAM234B, AKAP9, MZT1, TUBGCP4, NLRP3,
CEP43, PCNT, BIRC6, TUBGCP2, CETN4, TUBG1, PPP1R42, CDC14B, EXOC7

Genes annotated directly: is active in, IBA (34):
A0A8V0Y510, C2CD3, CCNA1, CCNA2, CCNB1, CCND1, CCND2, CCND3, CCNE1, CCNF, CCNJ, CCNJL, CCNO, CEP70, CLASP2, CNTRL, DCDC2, DCDC2B, HAUS3, IFT46, IFT57, KIAA0753, LOC101751348, LOC107049387, LOC121106523,
LOC121107840, LOC121108484, MAPRE2, MAPRE3, PIBF1, RAD51D, SPECC1, STIL, TPGS1

Genes annotated directly: is active in, IEA (4):
LATS1 NEK7 CENPV DIAPH3
